GeneRIF Biological Term Annotations
Organism: Homo sapiens
Source: Harmonizome
Statements describing functions of genes distilled from biomedical publications

## rad18mediated
Genes: POLK, RAD18

## hippellindauassociated
Genes: SDHAF2, SDHD

## hipknee
Genes: TNFRSF11B, TNFSF11

## arginine340
Genes: AP2A2, CD4

## egfrmapkerk
Genes: CCN1, EGF, EGFR, JAK2, STAT3

## ironindependent
Genes: HIF1A, IREB2

## fat10specific
Genes: EEF1A1, UBD

## egfraktsmad
Genes: AKT1, EGFR, ID3

## signalsending
Genes: LRP1, NOTCH3, THBS2

## cirrhosisrelated
Genes: IL17A, MIR196A2

## ubiquinol
Genes: CXCL2, ENOX2

## hypertensioninduced
Genes: CYP1A1, IL17A, IL17RA, MMP2, MMP9

## urologic
Genes: BIRC5, REG4, RREB1

## cdc42mtor
Genes: CDC42, IQGAP1, MTOR

## formin1
Genes: FMN1, FMN2, SPIRE1, SPIRE2

## occlusions
Genes: IL6, MTHFR, VEGFA

## egfrtki
Genes: EGFR, ESR2, HRAS, KRAS, MET, SFRP5

## deformities
Genes: GNA12, MPZ, PTPN11

## dpb10301
Genes: HLA-DPB1, TNF

## phosphatebinding
Genes: DICER1, GBP1, MDC1, NEIL2, PTPN1, RAB5A

## ramified
Genes: BDNF, CD163, VAV1

## multipleturnover
Genes: AGO2, APEX1, SSB

## ubiquinone
Genes: COQ2, MAPT, MT-ND1, PDSS1, TXNRD1

## sitespecifically
Genes: EPAS1, HIPK2, MAPT

## asap
Genes: AURKA, MAP9, PLK1

## cdc2p34
Genes: CDK1, CDK7

## hormonegh
Genes: GH1, GHRL, PTPN1, PTPN6, SST

## helix2
Genes: CAND1, CUL1, PDE4A

## striata
Genes: AMER1, SNCA

## ckds
Genes: BMP7, TGFB1

